Compound: paxilline
Species: Homo sapiens
Database: DSigDB
Evidence: PubChem bioassay activity

Targets (9):
- BCL2L1 (BCL2 like 1)
- EHMT2 (euchromatic histone lysine methyltransferase 2): Potency 31.6228 uM
- GMNN (geminin DNA replication inhibitor): Potency 0.7308 uM
- MCL1 (MCL1 apoptosis regulator, BCL2 family member)
- MDM2 (MDM2 proto-oncogene)
- MDM4 (MDM4 regulator of p53)
- MRGPRX1 (MAS related GPR family member X1)
- NPY1R (neuropeptide Y receptor Y1)
- NPY2R (neuropeptide Y receptor Y2)
